Organism: Homo sapiens
Source: miEAA, NPInter precursor

microRNAs (1):
hsa-mir-210

microRNA set: NONHSAG020600
